PD083992
Homo sapiens, Probes & Drugs

Targets (4):
- CYP2C19 (cytochrome P450 family 2 subfamily C member 19): biochemical pActivity 5.85
- CYP2C9 (cytochrome P450 family 2 subfamily C member 9): biochemical pActivity 5.47
- CYP3A4 (cytochrome P450 family 3 subfamily A member 4): biochemical pActivity 5.27
- PLK4 (polo like kinase 4): biochemical pActivity 9.22
